Gene set: Glaucoma
Species: Homo sapiens
Database: Harmonizome dataset CTD Gene-Disease Associations
Description: An ocular disease, occurring in many forms, having as its primary characteristics an unstable or a sustained increase in the intraocular pressure which the eye cannot withstand without damage to its structure or impairment of its function. The consequences of the increased pressure may be manifested in a variety of symptoms, depending upon type and severity, such as excavation of the optic disk, hardness of the eyeball, corneal anesthesia, reduced visual acuity, seeing of colored halos around lights, disturbed dark adaptation, visual field defects, and headaches. (Dictionary of Visual Science, 4th ed). Increased pressure in the eyeball due to obstruction of the outflow of aqueous humor. (Experimental Factor Ontology, EFO_0000516)
Link: http://ctdbase.org/detail.go?type=disease&acc=MESH:D005901
Set type: disease
Association: gene-disease associations by manual literature curation
Measurement: association by literature curation

Genes (18):
CDKN2A, CDKN2B, TGFB2, TDRD7, MYLK, SLC4A4, NPPA, MAPK3, MAPK1, CASP3, SLC22A2, ADRB2, TNF, MMP9, NPPB, TGFB1, AGT, VEGFA
